GO term: ribose-5-phosphate isomerase activity
Species: Candida albicans SC5314
Database: Gene Ontology annotations
Description: Catalysis of the reaction: aldehydo-D-ribose 5-phosphate = D-ribulose 5-phosphate.
Identifier: GO:0004751
Synonyms: 5-phosphoribose isomerase activity; D-ribose 5-phosphate isomerase activity; D-ribose-5-phosphate aldose-ketose-isomerase activity; D-ribose-5-phosphate ketol-isomerase activity; pentose phosphate isomerase (PPI); phosphopentoseisomerase activity
Parent terms: is a intramolecular oxidoreductase activity, interconverting aldoses and ketoses
Aspect: molecular function
Evidence codes: IBA biological aspect of ancestor

Genes annotated directly (1):
- RKI1 (ribose-5-phosphate isomerase): enables, IBA
